Natural Killer Cell Lung CL:0000623
Mus musculus, Enrichr library Tabula Muris

Set type: marker genes of a cell type
Resource: https://tabula-muris.ds.czbiohub.org/

Genes (69):
- Cd48 (CD48 antigen)
- Satb1 (special AT-rich sequence binding protein 1)
- Il18r1 (interleukin 18 receptor 1)
- Il12rb2 (interleukin 12 receptor, beta 2)
- Sytl3 (synaptotagmin-like 3)
- Txk (TXK tyrosine kinase)
- Dmrta1 (doublesex and mab-3 related transcription factor like family A1)
- Gpr171 (G protein-coupled receptor 171)
- Cd7 (CD7 antigen)
- Gzmb (granzyme B)
- Rab37 (RAB37, member RAS oncogene family)
- Sidt1 (SID1 transmembrane family, member 1)
- Klrc2 (killer cell lectin-like receptor subfamily C, member 2)
- Cma1 (chymase 1, mast cell)
- Rasal3 (RAS protein activator like 3)
- Lax1 (lymphocyte transmembrane adaptor 1)
- Cd2 (CD2 antigen)
- Ptprcap (protein tyrosine phosphatase receptor type C polypeptide-associated protein)
- Fcer1g (Fc receptor, IgE, high affinity I, gamma polypeptide)
- Tbc1d10c (TBC1 domain family, member 10c)
- Dusp2 (dual specificity phosphatase 2)
- Prf1 (perforin 1 (pore forming protein))
- Klrk1 (killer cell lectin-like receptor subfamily K, member 1)
- Itk (IL2 inducible T cell kinase)
- Klhl30 (kelch-like 30)
- Ccl4 (C-C motif chemokine ligand 4)
- Tmsb15a (thymosin beta 15a)
- Ccl5 (C-C motif chemokine ligand 5)
- S1pr5 (sphingosine-1-phosphate receptor 5)
- Eomes (eomesodermin)
- Ptprc (protein tyrosine phosphatase receptor type C)
- Acap1 (ArfGAP with coiled-coil, ankyrin repeat and PH domains 1)
- Adamts14 (ADAM metallopeptidase with thrombospondin type 1 motif 14)
- Gpc1 (glypican 1)
- Sh2d2a (SH2 domain containing 2A)
- Cst7 (cystatin F (leukocystatin))
- Itgb2 (integrin beta 2)
- Tigit (T cell immunoreceptor with Ig and ITIM domains)
- Xcl1 (chemokine (C motif) ligand 1)
- Il18rap (interleukin 18 receptor accessory protein)
- Slc44a5 (solute carrier family 44, member 5)
- Jakmip1 (janus kinase and microtubule interacting protein 1)
- Skap1 (src family associated phosphoprotein 1)
- Zap70 (zeta-chain (TCR) associated protein kinase)
- Samd3 (sterile alpha motif domain containing 3)
- Ncr1 (natural cytotoxicity triggering receptor 1)
- Ptpn22 (protein tyrosine phosphatase, non-receptor type 22 (lymphoid))
- Cd160 (CD160 antigen)
- Nkg7 (natural killer cell group 7 sequence)
- Tnfrsf9 (tumor necrosis factor receptor superfamily, member 9)
- Klrc3 (killer cell lectin-like receptor subfamily C, member 3)
- Stat4 (signal transducer and activator of transcription 4)
- Klrd1 (killer cell lectin-like receptor, subfamily D, member 1)
- Tbx21 (T-box 21)
- Klrc1 (killer cell lectin-like receptor subfamily C, member 1)
- Il2rb (interleukin 2 receptor, beta chain)
- Ctsw (cathepsin W)
- Gzma (granzyme A)
- Epsti1 (epithelial stromal interaction 1)
- Gimap7 (GTPase, IMAP family member 7)
- Lck (lck proto-oncogene, Src family tyrosine kinase)
- Ifng (interferon gamma)
- Hcst (hematopoietic cell signal transducer)
- Ppm1j (protein phosphatase 1J)
- Spn (sialophorin)
- Dok2 (docking protein 2)
- Kcnab2 (potassium voltage-gated channel, shaker-related subfamily, beta member 2)
- Klrg1 (killer cell lectin-like receptor subfamily G, member 1)
- Phactr3 (phosphatase and actin regulator 3)
